Organism: Homo sapiens
Source: Harmonizome dataset DisGeNET Gene-Disease Associations
Set type: disease
Association: gene-disease associations curated from genetic association studies
Measurement: genetic association by data aggregation from genome-wide association and other genetic association studies

Genes (153):
DYRK1A, MNX1, IL3, SPEN, ANGPT1, SNAP91, RBM6, TGFB1, MLLT3, MPO, FLT3, CALM3, CXCL9, GLIS1, MRTFA, TNFRSF11B, GFI1B, HBG2, NME1, NUP98, CALM1, CCDC28A, VDR, SRF, BIRC5,
IL2, LOX, MLLT10, STAT1, ITGA2B, TIRAP, VWF, RBM15, TP53, JAK2, ABL1, MAL, MYCN, PFN1, PPIA, AURKA, ITGAL, RAP1A, MYH11, ALB, ABCG2, ARC, TNS1, APOC1, SLC35D4,
TRIB1, RNASE3, SPHK1, HOXC5, TEK, ANPEP, MYOCD, THBD, IL11, HBG1, ITGAM, FGFR1, CD38, EVPL, VIPR1, DLC1, SCIN, KDM5A, TNF, CRP, PAX8, F2, TNC, CCR7, PRB1,
CALM2, RAF1, MRTFB, ERG, SH2D1A, AKT1, FANCB, AP3B1, PML, GNLY, GP1BA, APCS, G6PD, A4GALT, NTRK1, IL1A, MECOM, PFN2, CMPK1, ACTB, FOXO1, APOC2, ETV6, AHR, FOXO3,
LOC102724560, IL6R, ABCC4, CBFA2T3, FXR2, RUNX1, IL6, CBS, CCN2, STAT3, PTGIR, NCAM1, CSF2, ATM, RPS19, ESPL1, SUMO3, RPS6KB1, BPTF, PDGFB, RBPJ, ABCB1, GLI1, EPOR, TFRC,
ANK1, NRAS, JAK3, PICALM, CD36, CSF1R, ETS2, PTEN, DECR1, CLPTM1L, CDA, GATA1, CD8A, RUNX1T1, THPO, EPO, F3, GLIS3, SLC25A1, MPL, PTPN4, PRAME, GAPDH, ZNF587B, KMT2A,
PF4, GLIS2, IL1B

Set: Acute Megakaryocytic Leukemias
Link: https://www.disgenet.org/browser/0/1/0/C0023462
